Organism: Saccharomyces cerevisiae
Source: YeastEnrichr library GO Biological Process 2018
Set type: genes annotated to a Gene Ontology biological process

Genes (34):
- ILV1 (threonine ammonia-lyase ILV1)
- LEU1 (3-isopropylmalate dehydratase LEU1)
- ARG2 (acetyl-CoA:L-glutamate N-acetyltransferase)
- ARG7 (glutamate N-acetyltransferase)
- HIS1 (ATP phosphoribosyltransferase)
- LEU2 (3-isopropylmalate dehydrogenase)
- ILV5 (ketol-acid reductoisomerase)
- HIS7 (imidazoleglycerol-phosphate synthase)
- TRP3 (bifunctional anthranilate synthase/indole-3-glycerol-phosphate synthase)
- ARO7 (chorismate mutase ARO7)
- TRP2 (anthranilate synthase TRP2)
- BAT2 (branched-chain-amino-acid transaminase BAT2)
- TYR1 (prephenate dehydrogenase (NADP(+)))
- HIS4 (trifunctional histidinol dehydrogenase/phosphoribosyl-AMP cyclohydrolase/phosphoribosyl-ATP diphosphatase)
- HIS5 (histidinol-phosphate transaminase)
- TRP4 (anthranilate phosphoribosyltransferase)
- TRP1 (phosphoribosylanthranilate isomerase TRP1)
- ARG5
- SER3 (phosphoglycerate dehydrogenase SER3)
- TRP5 (tryptophan synthase TRP5)
- BAT1 (branched-chain-amino-acid transaminase BAT1)
- PHO2 (Pho2p)
- ARG8 (acetylornithine transaminase)
- ARO9 (aromatic-amino-acid:2-oxoglutarate transaminase)
- LEU9 (2-isopropylmalate synthase LEU9)
- ARO8 (bifunctional 2-aminoadipate transaminase/aromatic-amino-acid:2-oxoglutarate transaminase)
- SHM1 (glycine hydroxymethyltransferase SHM1)
- HIS2 (histidinol-phosphatase)
- SER1 (O-phospho-L-serine:2-oxoglutarate transaminase)
- MMF1 (isoleucine biosynthesis protein MMF1)
- HIS6 (1-(5-phosphoribosyl)-5- ((5-phosphoribosylamino)methylideneamino)imidazole-4-carboxamide isomerase HIS6)
- HIS3 (imidazoleglycerol-phosphate dehydratase HIS3)
- LEU4 (2-isopropylmalate synthase LEU4)
- SER33 (phosphoglycerate dehydrogenase SER33)

Gene list: alpha-amino acid biosynthetic process (GO:1901607)
